Gene list: MP_GASTROINTESTINAL_HEMORRHAGE
Species: Mus musculus
Database: MSigDB 2026.2.Mm, Mammalian Phenotype Ontology
Description: bleeding in the stomach and/or the intestines
Exact source: MP:0000465

Members (43):
Acvrl1, Apc, Aqp3, B3gnt6, Clic5, Ctnnb1, Cxcr4, Epcam, F2, Fermt3, Fes, Ffar2, Fga, Foxp3, Grhl3, Gt(ROSA)26Sor, Gulo, Il18, Il2, Il6st, Itga2b, Itgav, Itgb3, Kitl, Map3k8,
Mgat2, Muc13, Muc2, Myd88, Nfatc1, Nlrp6, Pglyrp1, Pglyrp2, Pglyrp3, Pglyrp4, Runx1t1, Slc12a2, Tlr2, Tlr4, Trp73, Vipr1, Zfp36l2, Zfp385a
